enzyme activator activity
Homo sapiens, Harmonizome dataset GO Molecular Function Annotations 2015

Increases the activity of an enzyme. (Gene Ontology, GO_0008047)

Link: http://amigo.geneontology.org/amigo/term/GO:0008047
Set type: molecular function

Genes (414):
ABI1, ABR, ACAP1, ACAP2, ACAP3, ADAP1, ADAP2, ADRM1, AFAP1L2, AGAP1, AGAP11, AGAP2, AGAP3, AGAP4, AGAP5, AGAP6, AGAP7P, AGAP9, AHSA1, AHSA2P, ALDH1A1, ALOX5AP, ALS2, ALS2CL, ANGPT4,
ANKRD27, APAF1, APOA1, APOA2, APOA5, APOC1, APOC2, APOE, APOH, APP, ARAP1, ARAP2, ARAP3, ARFGAP1, ARFGAP2, ARFGAP3, ARFGEF1, ARHGAP1, ARHGAP10, ARHGAP11A, ARHGAP11B, ARHGAP12, ARHGAP15, ARHGAP17, ARHGAP18,
ARHGAP19, ARHGAP20, ARHGAP21, ARHGAP22, ARHGAP23, ARHGAP24, ARHGAP25, ARHGAP26, ARHGAP27, ARHGAP29, ARHGAP30, ARHGAP31, ARHGAP32, ARHGAP33, ARHGAP35, ARHGAP36, ARHGAP4, ARHGAP42, ARHGAP44, ARHGAP45, ARHGAP5, ARHGAP6, ARHGAP8, ARHGAP9, ARHGDIA,
ARHGDIB, ARHGDIG, ARHGEF1, ARHGEF11, ARHGEF12, ARHGEF15, ARHGEF19, ARHGEF6, ARL1, ARRB1, ASAP1, ASAP2, ASAP3, ATP1B1, ATP1B2, ATP1B3, ATP7A, AXIN1, AXIN2, AZIN1, AZIN2, B3GAT3, BAD, BCAS3, BCL10,
BCL2L13, BCR, BEX3, BMP2, BNIP2, CAB39, CARD8, CASP1, CASP8AP2, CASP9, CAV1, CCL3, CCL5, CCL8, CCNQ, CD24, CDC42EP2, CDK5R1, CDK5R2, CDKN1A, CDKN1B, CFLAR, CHM, CHML, CHN1,
CHN2, CLPS, CLPSL1, CLPSL2, CLPX, CTSA, CTSC, CTSH, CXCL1, DAB2IP, DAOA, DAXX, DBF4, DBF4B, DBNL, DEPDC1, DEPDC1B, DEPDC5, DLC1, DNAJB1, DNAJB6, DNAJC1, DNAJC10, DNAJC24, DNMT3L,
DOCK1, DOCK4, DUSP19, EBAG9, ECT2, EGF, ELMOD1, ELMOD2, ELMOD3, EPO, ERBB3, ERCC6, ERRFI1, EVI5, EVI5L, FAM13A, FAM13B, FBLN1, FGF13, FN1, FRS2, GAPVD1, GARNL3, GAS6, GDI1,
GDI2, GHRL, GIT1, GIT2, GM2A, GMFB, GMFG, GMIP, GNAQ, GPRC5B, GREM1, GRTP1, GTF2F1, GTF3C4, GUCA1A, GUCA1B, GUCA1C, GUCA2A, GUCA2B, HACD3, HSPB2, HTR2B, IGF2, IGFBP3, IL2,
IQGAP1, ITSN1, JUN, LLGL1, LOC101060321, LOC101060376, LOC102723859, LRCOL1, LRRK2, LTC4S, LTF, MADD, MAL, MALT1, MAP2K1, MAP2K2, MAP3K5, MAPK9, MARK2, MGST2, MIA2, MMP14, MMP15, MMP16, MMP17,
MMP24, MOB1B, MT3, MYBPC3, MYO9A, MYO9B, NCF4, NCKAP1L, NF1, NKX3-1, NLRP1, NLRP12, NOD1, NOXA1, NOXO1, NPRL2, NPRL3, NRG1, NRG3, NSMAF, OCRL, OGT, OPHN1, PAK2, PARK7,
PARP16, PCOLCE, PCOLCE2, PDCD5, PDGFB, PDPK1, PGAM5, PHACTR4, PIK3CA, PINK1, PITRM1, PLAA, PLCB1, PLEKHG6, PPP1R12B, PPP1R15A, PREX1, PREX2, PRKAG2, PRKCD, PRKCE, PRKRA, PRLR, PSAP, PSMD14,
PSME1, PSME3, PSME4, PTPA, PYCARD, RAB3A, RAB3GAP1, RAB3GAP2, RABEP1, RABEP2, RABGAP1, RABGAP1L, RACGAP1, RACK1, RALBP1, RALGAPA1, RALGAPA2, RALGAPB, RANBP1, RANGAP1, RAP1GAP, RAP1GAP2, RAP1GDS1, RAPGEF2, RASA1,
RASA2, RASA3, RASA4, RASA4B, RASAL1, RASAL2, RASAL3, RASGRP3, RCVRN, RFC1, RGCC, RGS1, RGS10, RGS11, RGS12, RGS13, RGS14, RGS16, RGS17, RGS18, RGS19, RGS2, RGS20, RGS21, RGS22,
RGS3, RGS4, RGS5, RGS6, RGS7, RGS8, RGS9, RIC8A, RIC8B, RIN1, RIN2, RIN3, RINL, RP2, RPS27L, RUNDC3A, SAE1, SFRP2, SGSM2, SGSM3, SH3BGRL3, SH3BP1, SIPA1, SIPA1L1, SIPA1L2,
SIPA1L3, SLX4, SMAP1, SMAP2, SOS1, SPRY2, SRGAP1, SRGAP2, SRGAP3, STARD13, STARD8, STK11, STK3, STK4, STRADA, STX4, SYDE1, SYDE2, SYNGAP1, TAB1, TBC1D1, TBC1D10A, TBC1D10B, TBC1D10C, TBC1D12,
TBC1D13, TBC1D14, TBC1D15, TBC1D16, TBC1D17, TBC1D19, TBC1D2, TBC1D20, TBC1D21, TBC1D22A, TBC1D22B, TBC1D24, TBC1D25, TBC1D26, TBC1D2B, TBC1D30, TBC1D3H, TBC1D4, TBC1D5, TBC1D7, TBC1D8, TBC1D8B, TBC1D9, TBC1D9B, TBCD,
THY1, TIAM2, TIMP2, TOM1L1, TOR1AIP1, TOR1AIP2, TRIM23, TSC2, UBA2, USP6NL, VAV3, VCP, VPS9D1, WNT11
